Relations of Homo sapiens RERG in MSigDB transcription factor motif sets, through Pathway Commons

RERG has its expression controlled by PAX8; REPIN1; SPI1.